Epiphyas postvittana: curated Gene Ontology annotations
Source: UniProt-GOA
Evidence codes: TAS traceable author statement

odorant binding (molecular function, GO:0005549)
- Q95VP2 (General odorant-binding protein 2): enables, TAS PMID:12530222
- Q95VP3 (General odorant-binding protein 1): enables, TAS PMID:12530222

pheromone binding (molecular function, GO:0005550)
- PBP (Pheromone-binding protein 2): enables, TAS PMID:12530222
